Organism: Saccharomyces cerevisiae S288C
Source: Saccharomyces Genome Database phenotype annotations

Genes whose perturbation gives this phenotype (43):
- CKA2 (casein kinase 2 catalytic subunit CKA2): null, systematic mutation set PMID:15388447
- GSC2 (1,3-beta-glucan synthase GSC2): null, classical genetics PMID:15166135; null, systematic mutation set PMID:15166135
- GSR1 (Gsr1p): null, classical genetics, SD, partial rescue of the caspofungin toxicity in SD media PMID:38452761
- YCR087C-A (uncharacterized protein): null, systematic mutation set PMID:15166135
- PGU1 (endo-polygalacturonase): null, systematic mutation set PMID:15166135
- YSP2 (Ysp2p): null, systematic mutation set PMID:15166135
- LEM3 (Lem3p): null, systematic mutation set PMID:15166135
- SLG1 (Slg1p): null, systematic mutation set PMID:15166135; null, systematic mutation set PMID:15388447
- FKS1 (1,3-beta-D-glucan synthase): unspecified, classical genetics, 16-fold elevated minimum inhibitory concentration (MIC) PMID:18443110; activation, classical genetics, highly elevated caspofungin resistance; insensitive to caspofungin inhibition PMID:36949198; unspecified, classical genetics, highly elevated caspofungin resistance; insensitive to caspofungin inhibition PMID:36949198
- TUS1 (Rho family guanine nucleotide exchange factor TUS1): null, systematic mutation set PMID:15166135
- CHS2 (chitin synthase CHS2): overexpression, classical genetics, increased resistance to CAS relative to wt PMID:39245192
- YAT1 (carnitine O-acetyltransferase YAT1): null, systematic mutation set PMID:15166135
- DNF2 (aminophospholipid-translocating P4-type ATPase DNF2): null, systematic mutation set PMID:15166135
- FLO8 (pseudo): null, classical genetics PMID:34482605
- CSG2 (mannosylinositol phosphorylceramide synthase regulatory subunit): null, systematic mutation set PMID:15388447
- EOS1 (Eos1p): null, systematic mutation set PMID:15166135; null, systematic mutation set PMID:15388447
- VPS52 (Vps52p): null, systematic mutation set PMID:15388447
- ERG3 (C-5 sterol desaturase): null, systematic mutation set PMID:15388447
- HPM1 (protein-histidine N-methyltransferase): null, systematic mutation set PMID:15166135
- TLD1 (triglyceride-associated lipolysis regulator TLD1): overexpression, classical genetics PMID:34482605
- MRK1 (putative serine/threonine protein kinase MRK1): null, systematic mutation set PMID:15166135
- VPS51 (Vps51p): null, systematic mutation set PMID:15388447
- SMF2 (divalent metal ion transporter SMF2): null, systematic mutation set PMID:15166135
- VRP1 (Vrp1p): null, systematic mutation set PMID:15388447
- MCA1 (Ca(2+)-dependent cysteine protease MCA1): null, systematic mutation set PMID:15166135
- RTC2 (cationic amino acid transporter): null, systematic mutation set PMID:15388447
- MDE1 (methylthioribulose 1-phosphate dehydratase MDE1): null, systematic mutation set PMID:15166135
- PEX29 (Pex29p): null, systematic mutation set PMID:15166135
- OPI9 (Dubious open reading frame; unlikely to encode a functional protein, based on available experimental and comparative sequence data; partially overlaps the verified ORF VRP1/YLR337C): null, systematic mutation set PMID:15166135; null, classical genetics PMID:21810245
- RAV1 (Rav1p): null, systematic mutation set PMID:15166135
- CRZ1 (DNA-binding transcription factor CRZ1): null, systematic mutation set PMID:15166135
- RPL18B (60S ribosomal protein eL18 RPL18B): null, systematic mutation set PMID:15166135
- HLR1 (Hlr1p): null, systematic mutation set PMID:15166135
- SSK2 (mitogen-activated protein kinase kinase kinase SSK2): null, systematic mutation set PMID:15166135
- RTC5 (Rtc5p): null, systematic mutation set PMID:15166135
- VID24 (glucose-induced degradation complex subunit VID24): null, systematic mutation set PMID:15166135
- DPM1 (dolichyl-phosphate beta-D-mannosyltransferase): overexpression, classical genetics PMID:34482605
- YOR024W: null, systematic mutation set PMID:15166135
- FLO11 (Flo11p): null, classical genetics PMID:34482605
- IRC23 (Irc23p): overexpression, classical genetics PMID:34482605
- NEM1 (Nem1-Spo7 phosphatase catalytic subunit NEM1): null, systematic mutation set PMID:15166135
- SEC66 (Sec63 complex subunit SEC66): null, systematic mutation set PMID:15166135
- YPS1 (aspartyl protease): overexpression, classical genetics PMID:16087741

Phenotype: resistance to chemicals: increased (caspofungin)
Parent terms: is a resistance to chemicals: increased
